cell cycle arrest at mitotic G2/M phase transition during response to DNA damage
Schizosaccharomyces pombe, PomBase single-locus phenotype annotations

A cellular process phenotype in which progression through the mitotic cell cycle is arrested at the mitotic G2/M phase transition during a cellular response to DNA damage.

Identifier: FYPO:0001799
Synonyms: cell cycle arrest at mitotic G2/M phase transition during DNA damage; mitotic cell cycle arrest at mitotic G2/M phase transition during response to DNA damage; mitotic G2 phase arrest during response to DNA damage
Parent terms: is a abnormal cell cycle arrest at mitotic G2/M phase transition

Genes whose perturbation gives this phenotype (2):
- rad21 (mitotic cohesin complex non-SMC subunit Rad21): rad21-45 (amino_acid_mutation, Not assayed or wild type, cell growth assay) PMID:1480481
- rqh1 (RecQ type DNA helicase Rqh1): rqh1delta (deletion, cell growth assay) PMID:12724426
